Organism: Homo sapiens
Source: MSigDB 2026.2.Hs, GO cellular component

Members (31):
ACAN ASPN BCAN BGN CHAD CHADL DCN ECM2 EPYC FMOD HAPLN1 HAPLN2 HAPLN3 HAPLN4 IMPG1 IMPG2 KERA LUM NCAN NYX OGN OMD OPTC PODN PODNL1
PRELP SPOCK1 SPOCK2 SPOCK3 TSKU VCAN

Gene list: GOCC_GEL_PHASE_OF_INTERSTITIAL_MATRIX
gel phase of interstitial matrix
Exact source: GO:0140150
